Transcription factor: Sp1 (trans-acting transcription factor 1) (part 1 of 4)
Species: Mus musculus
Database: TFLink, small- and large-scale evidence

Targets (11497):
Ppp2r5c, Acer3, Map2k6, Ca11, Rhou, Nr4a1, Dgcr2, Huwe1, Fbxl16, Nptn, Slc43a1, Arpc3, Trim59, Mrpl1, Atxn2l, Prkag2, Sugt1, Tanc2, Unc79, Mios, P3h1, Galnt17, Cfap300, Synj1, Galm,
Efhb, Plin3, Enho, Cd47, Mfap3, Hsd17b11, Ccdc134, Dnajb1, Ttc9, Smndc1, Zfp128, Tcaim, Traf5, Cpsf7, Stard8, B4galt6, Tysnd1, Srp14, Exoc4, F11r, Dhps, Fezf1, Ap3m2, Ccdc42, Coro7,
Utp23, Upf2, 2610318N02Rik, Mrpl30, Bcl3, Zfp715, Ap5z1, Wdr37, Gnl2, Ren1, Creld2, Dgki, Mrps10, Cdipt, Sphk2, Nrarp, Srrt, Map3k9, Marchf5, Commd8, Sema4b, Esyt1, Gm28042, Rab35, Brinp2,
Wdr53, Gm44503, Dip2a, Smim11, Efcab14, Xpr1, Btbd6, 1810062G17Rik, C2cd3, Rhot1, Ush1g, Dux, Relb, Rps8, Satb1, Dnajc2, Btaf1, Pgrmc2, Ppp6r1, Hdlbp, Psmd7, Mettl18, Rnf20, Bms1, Mlec,
Bop1, Bckdhb, Isg20l2, Polr3e, Snd1, Shc1, Avpr1b, Rab24, Slc68a1, Tmem43, Ptges2, Etfa, Thoc2, Nt5c3, Exoc6b, Arpc5l, Dbndd1, Paip1, Psmd9, Mapk1ip1, Pkp4, Rhebl1, Ddx18, Gcat, Dhx8,
Pax8, Arhgef1, Mcm8, Tagln, Rnf114, Mkrn3, Cdt1, Slc29a3, Sav1, Psmb7, Gars1, Eif3a, Neurl3, Trpc4ap, Gm10644, Abl1, Gm17349, Mrps2, Gstm4, Gbx1, Hps3, Nagk, Gm9978, Kctd18, Cenpo,
Susd1, Gmfb, Gm27021, Mfap2, Acrbp, Mtf2, Tmem41b, Hspg2, Ift172, Tsr1, Zfand1, Aunip, Tspan11, Btn2a2, Dmtf1, Htra2, Saraf, Cables2, Rnf113a1, Pbx3, Rnf17, Ubap2l, Uba5, Pigm, Plac1,
Rmdn3, Ttll4, Top2b, Sdc2, Churc1, Man1c1, Kif18b, S1pr1, Spata24, Srgap2, B3gat3, Pnpo, Nosip, Sox11, Aph1b, Hacd3, Zfp111, Blcap, Nsun3, Evx1, Sox21, Spint2, Slc9a2, Rtn4ip1, Ap1s3,
Arpp19, Adprs, Myo9a, Tnfrsf10b, Eva1b, Arfgap3, Ap5m1, Apobec3, Cgref1, Dcxr, Nf2, Sfr1, Tmed7, Crebzf, Tmem221, Nrtn, Camkmt, Pafah1b3, Pdlim4, Zim1, Fkbp14, Raly, Phkg2, Mapk8, Tcf24,
Retsat, Osbpl1a, Xrcc3, St8sia1, Zmym4, Mosmo, Hba-a1, Tnpo2, Sp3, Ccdc146, Rgs8, Pttg1, Tvp23b, Wbp11, Trpv2, Vps13b, Arid3a, Zfp605, Zfp322a, Fbxo46, Gm29427, Myh14, Pla2g6, Chid1, Gorab,
Gm5617, Qki, Dpy19l3, Srrd, Decr2, Ulk2, Glud1, Scai, Vps26c, Zfp664, Tnfrsf22, Tmem132c, N4bp1, Zswim7, Lyrm7, Ncs1, Bcr, Adcyap1r1, Pear1, Mmp17, Ndufaf5, Lmbrd2, Atp5mc1, Ssr1, Tnfsf15,
N4bp3, Spin4, Copa, Ptn, Washc5, Hacd1, Ppp6c, Srgn, Pnpt1, Kdm8, Nek11, Myct1, Pspc1, Pcnt, Appl1, Zc3h10, Pigq, Rps6kb2, Gon7, Letmd1, Ankrd42, Il17ra, Eif5, Efcab12, Rpl31,
Lax1, Dlx4, Manea, Nkx2-5, Abca17, Olig1, Bcam, Ppp2r2a, Cabp1, Fbxl12, Gpatch4, Ywhag, Stard5, Snrnp70, Aacs, Sepsecs, Zfp764l1, Pask, Phf7, B4galt2, Nsl1, Rnf125, Agrn, Rnf122, Samd3,
Elovl6, Mob3b, Nrp2, Calm3, Tfg, Pnpla7, Tbc1d9, Ddx3x, Sec23ip, Cass4, Pdlim5, Eci2, Btg3, Pex10, Cbfa2t2, Mtfr1, Tc2n, Mllt6, Pin1, Nap1l1, Ralgapa2, Ccnh, Cks1b, Asap2, Mid1ip1,
Hmgcl, Metrn, Wnt3, Prima1, Nynrin, Atp6v0e2, Kpna4, Coasy, Reps1, Pidd1, Polr2b, Trim27, Celf6, Galc, Zfp821, Dtymk, Abcd1, Rad54b, Pik3c2a, Cebpd, Fndc11, Trappc2b, Mak, Dync1h1, Fam193b,
Foxo1, Ccnl1, Rnpepl1, Vps45, Cenpa, Cmtr2, Ireb2, Fam199x, Bltp1, Iglon5, Smad4, Fkbp5, Foxn3, Cfap299, Cdk14, Fbxo7, Gm37240, Gle1, Gmeb2, Vwa5a, Cenpb, Ogfr, Eri2, Cct2, Svip,
Etnk2, Tbc1d12, Rab33b, Pcsk9, Ptp4a2, Prkar1a, Dnm2, P3h4, Mpc2, Opa3, Dnajc13, Acbd4, Adipor1, Dzip1l, Ess2, Sec24a, Xpo5, Cxadr, Usp36, Enah, Lsm10, Id4, B230307C23Rik, Mzt1, Txnl4a,
Adrb2, Ndc80, Egfl7, Commd7, Zfp41, Gbp11, Scamp5, Med6, Ccdc51, Zbtb7b, Itih1, Emx1, Eif2ak1, Ppp1r15b, Fem1c, Rnf11, Ddx11, Pold1, En2, Mybbp1a, Pard6a, Tstd3, Pomgnt2, Mettl25b, Tmco1,
Dhrs13, Fmn2, Acot13, Crls1, Pbxip1, Cd68, Slc66a3, Pcolce, Prorp, Smo, Zfp174, Nme7, Rps6ka3, Tmem87a, Slc41a2, Apmap, Amot, Spart, Epdr1, Lrpprc, Skp1, Med13, Arpc4, Hsp90ab1, Drc2,
Ttc9c, Pip5k1c, Bmyc, Zmynd19, Atpaf2, D3Ertd751e, 6430550D23Rik, Ubc, Ndufs2, Gask1a, Proser3, Dis3l, Usp21, Fn1, Ppp2r2d, Ccar1, Pigu, Seh1l, Tmem201, Psd3, Mtfp1, Xrra1, Tmem102, Ccdc57, Sat1,
Plekha4, Tmtc3, Mageb16, Edn1, Gm37988, Nucleolin, Slc4a5, Yju2, Sod3, Mlkl, Rrp8, Zmiz1, Dcph1, Pttg1ip, Mustn1, Slc7a7, Nip7, Spata31e2, Clk1, Tcf7l2, Mfap5, Ecd, Rab11b, Lrp10, Ss18,
Syt1, Rnaseh2b, Strn3, Swsap1, Tgfb1, Nedd9, E2f6, Artn, Rdh13, Tmem217, Tbc1d31, Hdac5, Ppard, Map3k12, Ppox, Gpr173, Tmem260, Psma3, Csf2rb, Mip, Cyb5r1, Rab11fip3, Prxl2a, Dscc1, Cflar,
Nop10, Cd63, Polr2f, Rft1, Selenbp1, Kdm4d, Trmu, Adprm, Akt1s1, Zfp414, Vps36, Mga, Nudt12, Dtnbp1, Znhit1, Cdyl, Dexi, Kdm4b, Ahctf1, Rflna, Rmi1, Ttc7, Ednra, Selenom, Zfp354b,
U2surp, Spred2, Chmp6, Ndufa3, Zfp101, Nsmce1, Angel2, Slc35d1, Lgals9, Foxo4, Col8a2, Myo10, Rab3gap1, Cd9, D930020B18Rik, Flnb, Nipal1, Cacul1, Bbs5, Dlgap3, Nipal3, Cbx8, Plekhf2, Fbxo25, Atf5,
Zcchc3, Akirin1, Rrp15, Xiap, Smim13, Wdfy2, Eif4a1, Topbp1, Pls1, Tnnt1, Purb, Lyplal1, Ftsj1, Zfp553, Eya3, Lemd3, Phb2, Fdft1, Mtnd5, Ripor1, Cyp20a1, Rabep2, Wdfy1, Myocd, Zfp945,
Cherp, Otos, Wrap53, Tubb5, Ndufb4, Aida, Fgd4, Tyw1, Eif6, Fgfrl1, Fasl, Fscn1, Plcb4, Zfp820, Kirrel1, Dennd5a, Cdk15, Sstr2, Evc, Map3k6, Snx33, Lrch3, Pgbd1, Zfp462, Abhd17c,
Armcx4, Art4, Arl2, Slc35a4, Mrpl12, Rsph3a, Vangl2, Llgl1, Dmwd, Isca1, Phka2, Fanci, Smad1, Surf4, Rgs20, Nupr2, Fxr1, Ppip5k1, Cdc25b, Tbc1d15, Galk2, Zbtb5, Cstf1, Slc25a16, Psmc3ip,
Focad, Mgat4a, Cyp46a1, Raf1, Kbtbd6, Paip2b, 4930469K13Rik, Cdk10, Galnt1, Khdc4, Ablim1, Txndc5, Id1, Zbtb39, Muc5ac, Ptdss2, Zfp747, Cfap70, Ciao2a, Crtap, Batf2, Rgl2, Elp1, Fnbp1l, Atp5pf,
Lclat1, Lsm1, Cracr2b, Osbpl11, G3bp2, Ibtk, Chmp2a, Pigs, Arhgap6, Ptpn3, Pax9, Med12, Arpc5, Stk10, Sirt7, Gm28036, Cct4, Ergic1, Katnip, Lmo4, Kat6a, Gm10718, Gm19426, Mrpl40, Zfp429,
Mixl1, Qdpr, Sdc4, Tmsb15b2, Xxylt1, Igf1, Mospd1, Ola1, Letm2, Spag5, Chpt1, Cdk1, Orc4, Zfp11, Kiaa1522, Crhr2, Ing4, Erlin2, Cdk2, Lrp11, Guk1, Vrk3, Tulp4, Gfer, Lyst,
Cds2, Dapp1, Kiz, Txnip, Mterf3, Zfp354c, Sgta, Tradd, Nectin2, Pick1, Pdlim2, Shld1, Zfp653, Col16a1, Lmnb2, Rfc3, Rfc2, Ubr7, Rnf44, Satb2, Rrp36, Gstz1, Zbtb14, Ak8, Slc35h1,
Pcca, Zfp800, Chpf2, Sgtb, Trbv1, Zfp1007, Dnajc24, Mtf1, Cfl2, Yod1, Ramp3, Zfp91, Haus7, Rnf31, Trip6, Smarcd3, Helz2, Cep97, Npff, Exoc3l, B9d2, Zng1, Ndufs5, Ppic, Cyb561d1,
Vmp1, Vim, Disp2, Tril, Clcn4, Renbp, Smpd1, Setbp1, Ilkap, Nhej1, Bptf, Zfp426, Ptpn6, Galnt2, Cks2, Sec62, Wdr36, Ypel1, Rprm, Prrx2, Vipr2, Adamts3, Vamp2, Trabd, Usp3,
Map3k3, Kin, Ptpn14, Rc3h2, Spc24, Dock1, Fam98c, Lrp6, Rnf103, Rnpc3, Rps3, Tmem106a, Zfp334, Sptssa, Irx5, Ppp1r37, Stra6, Api5, Timm17b, Oas1c, Exoc2, Gprc5c, Hbs1l, Mitf, Slc25a40,
Atp6v1g2, Rfc5, Gad1, Agk, Polrmt, Adgrb3, Slc25a4, Pou3f4, Adora2b, Slc12a9, Gm266, Btrc, Ece1, Ppp1r12c, Grm2, Rbl1, Rpain, Zfp81, Prkca, Tlx3, Zfp777, Npm1, Ranbp9, Rbm45, Dpy30,
Isl1, Snta1, Rpl13a, Adam9, Tmem222, AW554918, Zcchc7, Trappc13, Nrde2, Nxf7, Rmnd1, Dctd, Prmt5, Plod3, Rassf2, Lrrc74b, Vipas39, Slc7a5, Ube2k, Col4a1, Lrrc18, Tex264, Pole2, Ten1, Magi1,
Dhrs1, Coq7, Man1b1, Cldn11, Rpl28, Gpx3, Rap1b, Tepsin, Caprin2, Ube2j2, Idnk, Polh, Plagl2, Ndufc2, Yy1, Dgat1, Prkn, Hibch, Cdc14b, Sun2, Gba1, Shkbp1, Cdc6, Kdm5b, Trim11,
Gmcl1, Acad11, Reck, Stx2, Gnpda2, Akt1, Prr14l, Mef2c, Kifc5b, Galnt4, Rundc1, Ccnyl1, Pla2g12a, Ppm1g, Sh3kbp1, Rtf1, Tmem63b, Rb1cc1, Rph3al, Tbc1d14, Neil1, Rpl6, Zfp708, Sumo2, Rad18,
Kctd21, Dzip3, Psme2, Arfip1, Cnst, Slc5a1, Dnai2, Rasa1, Hk3, Tst, Farp1, Gdi1, Stx4a, Ing1, Gnaz, Mt2, Aplp1, Haus3, Tnfsf11, Amdhd2, Muc1, Sox6, Tmem129, Jam2, Tns2,
Zfp644, Kdm1b, Prx, Gm11992, Pcmtd2, Gpatch1, Prdx5, Hpn, Atp6ap1, Acvr1, Ogdhl, Rpl23a, Epo, Pacsin3, Hlx, Rnf25, Gm17535, Zfp609, Tmem9b, Agbl3, Uty, Tbccd1, Rps10, Haus1, Hus1,
Tmx2, Heatr3, Sirt2, Sptlc1, Lrrfip1, Fnbp4, Erbb2, Wnt9a, Pde7b, Egln3, Rps16, Nanog, Nox4, Klhl12, Gskip, Rnf123, Snx13, Haghl, Arl16, Ints5, Zfp367, Mrpl58, Suclg1, Vcan, Timcc,
B4galt7, Triqk, Camk2d, Ctdspl2, Ccdc171, Chmp3, Bsdc1, Stn1, Marchf11, Pcdh1, Nprl2, Ccna2, Slc20a2, Pex19, Trpv4, Efemp2, Setx, Tbce, Rad17, Pelo, Sack1d, Dand5, Fam241a, Nipsnap2, Ncbp2as2,
Nae1, Tmem154, Pdcd11, Ahcyl1, Lss, Gins1, Vdr, Tpst2, Tcte3, Cpsf2, Rhbdd1, Nfx1, Saal1, Glb1, Arl6ip6, Zfas1, Sptlc2, Nop2, Rp9, Slc7a6os, St6galnac2, D5Ertd579e, Tmem65, Fbxl17, Mchr1,
Slc44a1, Trim26, Sdk1, Cdk8, Gsn, Chst14, Htt, Magt1, 4921504E06Rik, Rwdd1, Cmss1, Fcgr2b, Onecut3, Nde1, Fbxo32, Crebl2, Rpusd3, Epg5, Ovca2, Capzb, Maea, Samd12, Ifngr1, Ybx1, Gpsm2,
Opa1, Tmem229b, Mns1, Gata3, Mtcl3, Ncoa7, Rgs2, Cldn1, Ddx50, Rab8a, Hrob, Selenot, Nup37, Pld4, Mul1, Ldha, Best1, Mtap, Zfp677, Peli2, Atg2a, B230217C12Rik, Cys1, Elovl5, Rtkn,
Chordc1, Rars2, Klhl13, Lin7c, Med15, Ramp1, Zfp689, Rarb, Ugt1a6a, Rap1gds1, Pkp2, Zc3hc1, Pradc1, Cntln, Osbpl9, Pcdh17, Gprc5a, Csk, Kcnh1, Carm1, Pnrc2, Rorc, Carmil1, Tasor2, Coa6,
Idh3a, Bsx, Gab1, Prrx1, Epb41l1, Rnf19b, Ubn1, Tfpi, Ska1, Slc17a5, Ttc13, Gdi2, Agbl4, Ints6, Pelp1, Rusc1, Ppp1r9b, Sigmar1, Ddi2, Ywhaz, Akap8l, Chac1, Gm527, Ccdc86, Polr3a,
Las1l, Atp4a, Trpc1, Pars2, Podxl, Spidr, Sptb, Dph1, Hgf, Map1lc3a, Baz2a, Fam91a1, Tollip, Dbnl, Scara3, Zfyve1, Tmem132a, Kcnj10, Scarb1, Pcsk4, Stk36, E2f5, Cuedc2, Rnft1, Stag3,
Adgrv1, Ksr1, Hinfp, Mknk2, Lratd2, Ccdc159, Rpf2, Ctsl, Sub1, Fig4, Fkbp1b, Gpr88, Timm44, Napb, Lpar6, Arfgap2, Mpst, Alpl, Dtd1, Glb1l2, Cyp1b1, Zfp729a, Atl2, Dnajc5, Dnaja3,
C1qtnf6, Ptprr, Thbd, Timm13, Ttc39d, Rhd, Fam110a, Atp6v1c1, Sqor, Fkbp7, Lgals3bp, Ikzf5, Jmjd4, Gm9958, Usp20, Ryk, Cebpg, Lrp8, Mtx1, Cox10, Aldoc, S1pr5, Abcb1b, Zer1, Fam98a,
Pabir2, Kif20a, Pacrgl, Srpra, Pex16, Cep350, Baz1b, Kctd10, Ubald2, Mtss2, Atg4c, Kdr, Supt7l, Brwd1, Cyp27a1, Nsmf, Rab8b, Nkrf, Hsp90aa1, Cdh22, Rnf227, Cercam, Zdhhc17, Col9a1, Nbas,
Tns1, Zbtb38, Gigyf2, Dlx6, Ubxn1, Gnmt, Tmem198b, Gtf2a2, Erp29, Armc9, Fosl2, Wif1, Mapkap1, Xpnpep1, Galk1, Ccdc186, Fbxo36, Wdr83, Rpa3, Asnsd1, Wbp1, Polr2d, Polk, Camta2, Abhd6,
Ska2, Mttp, Slc4a11, Zscan26, Trpc7, Slc5a3, Dctn2, Susd6, Mrpl44, Sirt6, Frmd6, Tmem234, Spry2, Snx7, Limd2, Sapcd2, Acsf2, Qtrt1, Ip6k1, Klf16, Napa, Thg1l, Prr29, Micall1, Ttll13,
Tyw3, Gale, Tax1bp3, Col1a2, Helz, Cfap119, Gpha2, Gusb, Psmg3, Pcsk5, Gpr50, Rgs14, Spdl1, 4930519P11Rik, Mettl4, Cops8, Syn3, Asb3, Ebna1bp2, Cep250, Prob1, 9130213A22Rik, Ccdc38, Arl4c, Kank3,
Fbxw11, AA474408, Ppil4, Nfyc, Usp18, Cep63, Spred1, Ercc1, Ccdc112, Filip1, Per1, Lrrc1, Phf14, Xpo4, Ankrd28, Epn3, Wdr17, Wdr89, Ccr7, Syncrip, Rapgef6, Yipf4, Wnk2, Gpn2, Vezf1,
Pabpc1, H1f3, Foxm1, Sord, Rnf121, Zbtb25, Lingo1, Elf4, Rfx3, Il3ra, Srm, Serpinb9, Armc1, Mtmr11, Kbtbd4, Retreg3, Wwp1, Nol4l, Parpbp, Ssh2, Ube2u, Ppp1r2, Plp2, Actr1a, Ube2d1,
Slirp, Efr3a, Gga1, Hba-x, Atxn7l2, Slc29a2, Ldlrap1, Ddx20, Sec31b, Rab1a, Rad51c, Tuba1a, Txlna, Pla2g4a, Zmynd11, Npnt, Ptprs, Csgalnact2, Tjp2, Catsper2, Sugct, Tmem203, Lrp2, Pfn4, Slc50a1,
Apaf1, Aaas, Ino80c, Kti12, C3ar1, Prkg2, Cdc14a, Ypel2, Emc9, Vcpip1, Osr1, Zfp61, Klhl25, Magel2, Gm20458, Nfatc4, Klf2, Zfp811, Gk5, Cacnb3, Rbm8a, Bcl9, Cops9, Mogs, Irak1bp1,
Neurog3, Itpkc, Mbd3, Ap1s1, Atp6v1e1, Atp8b2, Kmt2e, Clasrp, Rps9, Armh1, Cntnap2, Kcnq3, Slc11a2, Ttc41, Loxl3, Lrriq1, Tma16, Fcor, Trim3, Slc25a10, Shpk, Samtor, Fuz, Atg16l2, Mtrf1,
Egr1, Rmdn1, Als2, Stxbp5, Maskbp3, Mkln1, Wnt4, Ppp1r35, Pnpla8, Nppb, R3hcc1l, Brox, Gem, Gaa, Vwc2l, Gfod2, Extl2, Mrpl39, Trmt6, Trim67, Gdap1, Ippk, Piezo1, Rnf43, Ttyh3,
Vasp, Neurl1a, Glmn, Itm2a, Anln, Rcn2, Tbc1d16, Fkbp8, Wnk4, Tbl1xr1, Asf1a, Pan2, Cct3, Rusc2, Timp1, Hexim1, Ist1, Ash1l, Ankzf1, Rbm34, Hmgb1, Dhrs11, Npc1, Prex1, Lrch1,
Rsl1, Ube3b, Wfdc3, Scg5, Carhsp1, Nos3, Slc9a5, Ift43, Ncor2, Resf1, Ints7, Tmem25, Tmem74b, Pcbd2, Pbk, Eef1akmt4, Map4k3, Anapc13, Steap1, Cdkn1c, Ppp1r21, Klc2, E2f8, Nolc1, Epb41,
Cenpk, Tank, Sema3g, Qrich1, Mtbp, Rom1, Zfp282, Grb14, Slx9, Dnajb11, Pak4, Brpf1, Arhgap42, Atat1, Ckap2, Rnf224, Rnd1, Ocrl, Cgn, Fam229b, Nxph3, Dazap2, Ccnb2, Bivm, Ndrg1,
Heph, Rbbp8, Fkbpl, Rnmt, Pnkp, Mcm10, Cpne2, Akip1, Actr3b, Lgals8, Impa2, Tekt3, Tmem115, Cbx7, H3c1, Polr3d, Ankle2, Rcn3, Susd3, Golm1, Abca8b, Heg1, Sox8, Ccm2, Glul,
Rexo1, Fam131b, Nop56, Zmynd12, Lbr, Pde6d, Plekhh2, Mmab, Map10, Riox1, Sod1, Cadm3, Fstl5, Pcp4, Pgm1, Diaph2, Arf2, Nfu1, St6galnac6, Snx4, Fmnl2, Syndig1l, Stat6, Hint3, Tmem45a,
Spag1, Derpc, Tmem150a, Adcy4, Plekhg1, Eif2ak4, Uqcrc2, Mrpl53, Cldnd1, Gatb, Atr, Pla2g2e, Kcnc1, Efcab11, Dusp9, Mesd, Drosha, Inppl1, Rnf215, Sema4d, Iba57, Gabpa, Zfp597, Zfp280c, Pcdh19,
Oga, Ascc3, Cdh8, Loricrin, Ces2c, Zkscan5, Apc2, Sema3a, Slc35d2, Gpat4, Fndc1, Ttc33, Psmg1, Trib1, Top1mt, Vps26a, Ahdc1, St8sia3, Kctd2, Itm2c, Exoc1, Gm10719, Tmem177, Glrx5, Bmp6,
Snrpa1, Poldip2, Rasgef1b, Pex11b, Fbxo4, Lcp1, Foxs1, Rps6kc1, Rmc1, Entpd5, Ebp, Tgm2, Celf5, Fbxw7, Oxnad1, Trmt2b, Blzf1, Dnaaf1, Il1rl1, Ficd, Fcho1, Dsel, Llph, Grep1, Iqgap1,
Mrps11, Hmgxb3, Gtpbp8, Hspa9, Glt6d2, Bpgm, Serpinb6b, Vwa5b1, Ppdpf, Pgm3, Acbd5, Mib2, Traip, Eya1, Wwox, Tha1, Wscd2, Esd, Lhx5, Fbxl14, Cdkl1, Fam178b, 3110070M22Rik, Gstk1, Otop2,
Pskh1, Ptger2, Itgb5, Oprm1, Hace1, Slco1a4, Mlf1, Polr2e, Fst, Lysmd4, Klk8, Tnfrsf12a, Ptrh1, Heatr1, Spata6, Gadd45gip1, Rpl27a, Clec16a, Cdc34, Zbtb34, Ccar2, Svbp, Lysmd1, Lipt1, Cyld,
Pomk, Scml2, Frat2, Fbxl3, Hic1, Slc39a1, Cacna1h, Six4, Pdik1l, Plekho1, Adamts7, Rpl10a, Polr2m, Tmem121b, Pknox1, Stkld1, Noxo1, Alad, Arrb1, Gemin4, Mrgbp, Sf3b3, Klf10, Zbtb40, Lrrc10b,
Sprtn, Sdhaf4, Asb1, Cep68, Zfp382, Ppp1r3c, Rala, Gata1, Yy2, Alkbh5, Zfp369, Naa40, Txndc16, Tfrc, Gstcd, Gcnt1, Klhl6, Lrrc57, Wee1, Oxa1l, Tlr2, Tex30, Gmppb, Fgfr2, Med18,
Etv4, Phactr3, Anapc2, Nbr1, Srsf10, Wnt9b, Zfp143, Rab43, Abcc1, Nras, Cyrib, Htr3a, Elac2, Dedd, Nrp1, Ppie, Tia1, Fer1l4, Samd10, Arrdc3, Trim46, Itfg1, Nfxl1, Mpp2, Atp2c1,
Ythdf2, Mis12, Ostm1, Ttll12, Tspan31, Plscr3, Dusp13, Morn1, Casp8, Coq8a, Rab3d, Eif1, Rin1, Smarcd2, Tbc1d7, Noc2l, Ncoa1, Csnk1g3, Zfp608, Rbm12b1, Ylpm1, Ccdc85c, Apip, Gsk3a, Sik1,
Ywhaq, Onecut2, Fam161a, Map4k4, Ddx49, Marchf3, Cry2, Rnaseh2c, Uvrag, H2-T23, Dcaf17, Plscr1, Srp68, Ptcd2, Adgre5, Slc66a2, Cyp39a1, Zfp28, Ston2, Jak2, Eif1ad, Tspyl2, Syngr1, Selplg, Fiz1,
Ccdc28b, Snrpd2, Eif2b4, 4933408J17Rik, Stradb, Srsf6, Gemin2, Hgh1, Taf4b, Zfyve27, C1rl, Hoxa3, Nup54, Fam174a, Cdc25c, Mta1, Mgmt, Pwwp2b, Aldh1l2, Amigo1, Ccdc163, Actr1b, Supt5, Tipin, Atp5pb,
Sec61b, Zfp248, Creb3l2, Golga7, Cdon, Shisa7, Sh3bgrl2, Zic5, Mcmbp, Lipa, Atp5pd, Pepd, Ddx43, Naa35, Pkn2, Tpm4, Coil, Timm10b, Lypla1, Micos10, Cdip1, Slc71a2, Adck5, Cenpi, Usp33,
Dbf4, Chad, Vps16, Dcaf6, Arhgap11a, Set, Rdh5, Bcorl1, Tbc1d10a, Bag3, Pecam1, Adat3, Synpr, Mllt3, Ubr1, Tmem258, Dnmt3b, Itpr1, Krt5, Polr3b, Acaa1a, Cnot8, Dzip1, Snx16, Ube2o,
Actb, Chst2, Psd4, Dpagt1, Slc22a21, Dipk1a, Pebp1, Sh3d19, Lyzl6, Zfp385a, Idua, Dctn6, Wdr38, Them6, Spcs2, Wdsub1, Spata33, Dnajb4, Spdye4b, Usp35, Foxj1, Utp11, Stoml2, Chit1, Ccdc97,
Bacc1, Ggnbp1, Prkacb, Zfp747l1, Ermard, Ncstn, Tlcd5, Mrpl18, Cst7, Tjap1, H1f1, Palld, Sec61g, Tamm41, Tada2b, Kcnh7, Hrh3, Zfp697, Slc25a27, Camk2n2, Sccpdh, Phospho1, Crybg2, Mtln, Abcb1a,
Slc39a11, Rbbp5, Tlcd1, Ubp1, Pias1, Fggy, Clpb, Ccdc34, Amer1, Reep6, Park7, Med26, Tenm1, Psmb9, Tbc1d2, Impdh1, Tle1, Aurkaip1, Ankef1, Layn, Zfp763, Pip4p2, Mkrn1, Sema6a, Pcdh9,
Dnajc15, Nkd1, Rnf170, Eda2r, Gtf2ird1, Vat1, Ppp1r1a, Camsap3, Fam187b, Ctsc, Zmynd8, Gm26920, Aldh4a1, Bmp2, Spata1, Pigc, Mbd5, Hs6st1, C2cd2l, Rpl4, Zc3h11a, Zfp704, Commd1b, Tex2, Klhdc1,
Dpf1, Gpaa1, Mark2, Rab4a, Lrrc14, Nudt16, Ccdc127, Sgsm1, Prdm1, Camp, Odr4, Cd1d1, D930048N14Rik, Triap1, Cdk5rap1, Zfp619, Lhx3, Acot7, Mcts2, Fbxw2, Vps25, Ccdc80, Mrpl43, Bcl2l12, Ccdc92b,
Pla2g15, Deaf1, Psat1, Bcl2l14, Styxl1, Unc45a, Fbxo16, Gzf1, Mrpl46, Msi1, Sharpin, Smyd4, Zwilch, Gin1, Mapk3, Gstm1, Klhl18, Cryzl1, Atg3, Fam151b, Szrd1, Adam19, Rnf40, Dhrs7, Zdhhc13,
Mrpl42, Grina, C1ql1, Rpl23, 9030612E09Rik, Slc31a1, Cryba2, Myl12a, 6430548M08Rik, Wwp2, Rnf6, Slit2, Entrep1, Sacm1l, Megf8, Pip4k2c, Ostf1, Med29, Pianp, Mmp2, Rnf41, Oplah, Khnyn, Cox16, Thumpd3,
Usf3, Map3k21, Klf11, Thap11, Kdm5a, Fam20b, Rpsa, F3, Mxra8, Slc16a1, Lysmd2, Tbp, Cfap36, Scn2a, Eif2ak2, Relch, Tmem231, Clint1, Enc1, Lman2l, Arfgef1, H2ac23, Cul3, 2210016L21Rik, Fkbp3,
Zfp1, Bnip1, Rps6kl1, Capsl, Larp4, Rps2, Tmub1, Il17rc, Hint2, Mxra7, Tcea3, Chchd4, Gm5475, Ipo9, Snhg16, Map4k5, Gm49342, Zfp551, St8sia4, Agt, Eid2, Hsph1, Ttc21b, Runx1t1, Mif4gd,
Ncbp2, Xpo1, Lin52, Klhdc4, Taok3, Smg7, Suco, Ggta1, Snapc1, Nr1h2, Heatr5b, Rplp1, C2cd5, Gcnt4, Gata4, Anapc16, Alg2, Abt1, Clstn3, Tmem86b, Trappc8, Dnaaf19, Borcs5, Rab21, Txnrd1,
Zfp579, Wdr31, Galnt13, Thumpd1, S100a1, Ap5s1, Acp2, Ttc9b, Rnf38, Rbm10, Eif2s3x, Fancb, Ccdc71l, Spata6l, Prkg1, Lhx4, Irgm2, Spg7, Nf1, Kmt5a, Sars1, Dicer1, Srp19, Rad51ap1, Abcd4,
Ca3, Aimp1, Mcm3ap, Kras, Mcl1, Ripk2, Kdm1a, Gcsh, Ppp1r15a, Psmf1, Cacng2, Irgq, Myo15a, Zfp119a, Lck, Kcnd3, Gtpbp2, Ube2t, Ift46, Nufip1, Kdsr, Manba, Ppid, Npm3, Zfp617,
Il10, Med24, Zfp146, Aasdhppt, Ppara, Lemd2, Eif4enif1, Smim1, Macir, Rfx6, Dennd6b, Rcn1, Mroh8, Hcrtr1, Wbp4, Peds1, Mapkapk3, Tmem176a, Angptl2, Gabarap, Papolg, Adamts1, Coa7, Gkap1, Ttc4,
Pcna, Zcwpw1, Pgk1, Eif2d, Fbxo24, Nos1ap, Cdk13, Bmper, Anxa1, Zfp850, Ktn1, Npas2, Incenp, Snx22, Hpdl, Tzmp1, Atp1b1, Prkab1, Cnrip1, Pigyl, Il6, Bhlhe40, Kntc1, Exosc4, Uso1,
Knop1, Tapt1, Tnfrsf19, Mlycd, Podxl2, Tead2, Ftl1, Ccdc116, Ccl27a, Snx5, Mad1l1, Rnf13, Madcam1, Smn1, Rbm4b, Plcd1, Kcp, P4ha3, Piga, Kifap3, Dusp8, Gnptg, Snx29, Ubr2, Rabif,
Otub1, Ufl1, Ube2v1, Aco2, Arhgap26, Dnph1, Cox5b-ps, Arsk, Pten, Esrp2, Ralgds, Rab30, Acaa2, Atp1b2, Apln, Nkx3-2, Lrrc61, Mims1, L2hgdh, Rae1, Slc30a6, Trim69, Pde4d, Cenatac, Rnf7,
Ppp1r14a, Ercc6, Klrg2, Uxs1, Arfip2, Tmem131l, Rcan3, Zfp943, Coa8, Spink2, Pi4kb, Dlg4, Sall2, Gnpnat1, Sgsh, Lrif1, Tnfsf9, Tpd52, Sec24d, A730049H05Rik, Slc25a30, Mecom, Tubb2b, Eri3, Nudt21,
Zbtb41, Adck2, Slc22a15, Dbr1, Eftud2, Tti2, Msh6, Rpn2, Apoo, Foxred2, Timm10, Aamdc, Ssr3, Dek, Alkbh6, Zfp384, Tmem135, Zfp936, Vamp3, Rbm5, Zfp273, Wtap, Slfn5, Rrad, Kif17,
Fam50a, 1810024B03Rik, Sirt1, Mgat2, Vwf, Rho, Ebf1, D430041D05Rik, Ap1s2, Itgb1bp1, Orc2, Tph2, Sh3bp5, Zdhhc5, Pgm2l1, Polr1has, Invs, Rerg, Prdm11, Slc39a14, Acvr2a, Zfp319, Brd2, Caprin1, Prcc,
Apool, Tacc1, Plk2, Trmt10b, Cc2d1a, Pclaf, Fxr2, Enpp5, Sil1, Arhgap21, Get4, Stim2, Nudt18, Elp3, Sos2, Slc61a1, Clip2, Coprs, Ccna1, Gtf2i, Rasal2, Asb6, Zswim6, Sftpb, Zfp791,
Il2, Dlst, Grk4, Atp13a2, Nme5, Morc3, Pou2f1, Mettl23, Taf1a, Ap3s2, Msl3l2, Eif5a2, Mpi, Purg, Pard6b, Cip2a, Mnt, Dctn3, Rpap2, Ankrd39, Tbl2, Bckdha, Nfe2l2, Enpp2, Nkiras1,
Tigd5, Myzap, Tet3, Msl1, Etf1, Dbp, Srxn1, Ppp1r16a, Hspb2, Aspscr1, Tacc2, Cntnap5b, Pithd1, Wdr76, Kdm4c, Chac2, Lrrc49, Cep41, Nedd4, Gapvd1, Kif26a, Tmem240, Washc4, Tmem38a, Usp29,
Fam181b, Ube2f, Zdhhc14, Zdhhc9, Ddr1, Ark2c, Eif2s3y, Slc72a1, Ppp6r3, Arf1, Stk11ip, Slc25a5, Mcu, Ciao2b, Dnm1l, Ube3d, Syn1, Arhgap18, Prim2, Lurap1, Cep112, Usp19, Plcxd1, Apoc1, Gprin3,
Arhgap27, Midn, Gm43552, Smim20, Brca2, Uggt2, Ube2g1, Jpt2, Svop, Pak3, Ubtd1, Dnal1, Dnaaf6, Grid2ip, Bola2, Zfp324, Taf6, Thbs1, Lama1, Sft2d2, Prdx6, Creb5, Orc3, C2cd4c, Cdkn1a,
Asap3, Map1s, Ovol1, Gls, Bicdl2, A630001G21Rik, Morn2, Kctd1, Dguok, Cmc1, Naa16, Cct5, Zfp142, Nsrp1, Fam171a1, Adpgk, Bnipl, Commd4, Rnf157, Kif3a, Rasl11b, Neurod4, Vma12, Stt3b, Mtcp1,
Inpp5f, Tbxa2r, Slc1a2, Dhx30, Kif1c, Dnaaf10, Cmas, Caap1, Tmem107, Ccdc63, Ndufb9, Fam110d, Zbtb17, Cmtm4, Ift20, Nop58, Asf1b, Psmb4, Slc25a23, Suds3, Ldb1, Mtss1, Cab39, Gtf3c5, Ifrd1,
Bdnf, Ptafr, Aip, Mpv17l, Ccnc, Sdhaf3, Ahr, Arl15, Csf1, Pcbp4, Ppp1r16b, Fahd1, Lyrm1, Gtf3c2, Zmym1, Nup188, Ninj2, Slc35e3, Tab3, Nhsl1, Lzts1, Rnase4, Coxfa4, Adrb1, Nmt1,
Map1a, Syt7, Col5a1, Hivep3, Prim1, Kif21b, Dap, Vbp1, Ptpdc1, Txndc15, Galnt6, Plxna2, 4931422A03Rik, Srcap, Spice1, Hadha, Dmrt3, Fam32a, Slc30a7, Gpatch2l, H2bc21, Pofut4, Stk4, Chmp5, Metap1d,
Zbtb32, Atxn2, Nr3c2, Sult5a1, Dhx58, Fam117b, Nck1, Relt, Tusc2, Tnrc6b, Nfatc3, Ncbp1, Emilin1, Slc25a25, Slc35a3, Fam220a, Casp8ap2, Lpcat3, St3gal3, Fbxo34, Taok1, Tmem74, Mettl17, Adar, Map2k1,
Gm15446, Csnk1d, Zswim2, Tigd2, Ccnt1, Mthfd1l, Dusp2, Cpeb2, Ier2, Cryl1, Rnf34, Pard6g, Gak, Upp2, Wnt5b, Idh3g, Kpna1, Vhl, Prkar2b, Eif1a, Arhgdia, Aak1, Tex10, Nkx2-1, Chd8,
Gprasp3, Lrrc41, Thbs3, Ccni, Tmem106b, Fgf10, Raet1e, Btbd1, Mmadhc, Hmcn2, Ift70b, Paox, Asb8, Arih1, Usp51, Tmem237, Zfp963, Ndufs4, Igsf10, Gm13275, Ddx51, Irf9, Sirt3, Cdc25a, Hnrnpl,
Myo9b, Map9, Lmnb1, Brk1, Pdcd5, Lrfn3, Ogt, Yes1, Sirpa, Lmcd1, Ido1, Atxn10, Coq2, Cic, Rtel1, Mex3a, Ap4m1, Psap, Gli3, Zbtb11, Ldlr, Ap2b1, Sertad2, Pmf1, Mfn1,
Mapkapk2, Pitx2, Ubl7, Mtrex, Mpv17, Rccd1, D7Ertd443e, Kiaa0100, Spns1, Cdc42bpa, Kat14, Zik1, Bicd2, Cryzl2, Pex12, Lhfpl5, Usp39, Cldn12, Eif3k, Gsta4, Tbc1d2b, Inpp5k, Lpl, Pipox, Nr4a3,
Zfp518a, Apex1, Zfp180, Rps6kb1, Bscl2, Etfbkmt, Akr1b7, Bag1, Chek1, Lpgat1, Ube2n, 1700064H15Rik, Gmip, Dapk3, Mien1, Manf, Acsl4, Ncapg2, Sox12, Arpin, Dcun1d2, Bmal1, Efr3b, Ctnnbl1, Gtf2a1,
Recql5, Khdrbs1, Kmt5b, Eps15l1, Togaram1, Cr2, Gins3, Ccdc30, Ercc5, Sfxn2, Cdc7, Thoc6, Exoc8, Rsl24d1, Tnfrsf9, Blm, Cct7, Dctpp1, Rmnd5a, Ctxn1, Med14, Eif4h, Adamts19, Ikbkb, Ushbp1,
Strip1, P4ha1, Rcor3, Virma, Ranbp6, Tmod3, Iqce, Rsph4a, Psmb2, Eny2, Dpp6, Zfp329, Pnrc1, Gm26965, Micu1, Gpc1, Mrps6, Cdc5l, Serinc5, Zkscan4, Etfb, Ero1b, Pptc7, Spo11, Ivns1abp,
Stab1, Stambpl1, Snip1, Gm20521, Usp49, Asb15, Idh3b, Osgin2, Exosc5, Aox3, Srsf1, Pdzd11, Rsph3b, Bard1, Ago2, Ift81, Dtl, Stam2, Disc1, Cmpk1, Kif3c, Cnih2, Ncdn, H1f4, Acy3
